# positive regulation of somatic stem cell population maintenance

Organism: Macaca mulatta
Source: Gene Ontology annotations
Aspect: biological process
Evidence codes: IEA electronic annotation

Any process that activates or increases the frequency, rate or extent of somatic stem cell population maintenance.

Genes annotated directly (1):
- TP63 (tumor protein p63): involved in, IEA

Identifier: GO:1904674
Synonyms: up regulation of somatic stem cell population maintenance; up-regulation of somatic stem cell population maintenance; upregulation of somatic stem cell population maintenance
Parent terms: is a positive regulation of stem cell population maintenance; is a regulation of somatic stem cell population maintenance
Regulates: positively regulates somatic stem cell population maintenance
